# microcephaly, seizures, and developmental delay

Organism: Caenorhabditis elegans
Source: Alliance of Genome Resources disease annotations
Evidence codes: IEA electronic annotation

A developmental and epileptic encephalopathy characterized by microcephaly, infantile onset of seizures and developmental delay that has material basis in homozygous or compound heterozygous mutation in the PNKP gene on chromosome 19q13.

Associated genes (1):
- F21D5.5 (uncharacterized protein): implicated via orthology, IEA based on PNKP (Hsa)

Identifier: DOID:0080457
Synonyms: DEE10; developmental and epileptic encephalopathy 10; early infantile epileptic encephalopathy 10; EIEE10; MCSZ
Parent terms: is a early infantile epileptic encephalopathy; is a autosomal recessive disease; is a developmental and epileptic encephalopathy; is a microcephaly; is a visual epilepsy; is a Developmental Disabilities
